photoreceptor activity
Mus musculus, Gene Ontology annotations

The function of absorbing and responding to incidental electromagnetic radiation, particularly visible light. The response may involve a change in conformation.

Identifier: GO:0009881
Parent terms: is a signaling receptor activity
Child terms with annotated genes: G protein-coupled photoreceptor activity (10)
Aspect: molecular function
Evidence codes: ISO sequence orthology

Genes annotated directly (1):
- Opn1mw (opsin 1 (cone pigments), medium-wave-sensitive (color blindness, deutan)): enables, ISO

Further genes annotated to more specific terms (9):
Opn4, Gpr52, Rrh, Gpr88, Rgr, Opn3, Opn1sw, Rho, Opn5
